Phenotype: pheromone-induced cell cycle arrest: decreased (A-factor)
Species: Saccharomyces cerevisiae S288C
Database: Saccharomyces Genome Database phenotype annotations
Parent terms: is a pheromone-induced cell cycle arrest: decreased

Genes whose perturbation gives this phenotype (1):
- STE3 (Ste3p): null, classical genetics PMID:3006051
